protein ufmylation
Arabidopsis thaliana, Gene Ontology annotations

Covalent attachment of the ubiquitin-like protein UFM1 to another protein.

Identifier: GO:0071569
Parent terms: is a protein modification by small protein conjugation
Aspect: biological process
Evidence codes: IBA biological aspect of ancestor; IEA electronic annotation

Genes annotated directly (4):
- AT1G05350 (NAD(P)-binding Rossmann-fold superfamily protein): involved in, IBA
- AT1G27530 (ubiquitin-fold modifier-conjugating enzyme): involved in, IEA
- AT3G46220 (E3 UFM1-protein ligase-like protein): involved in, IEA
- CCP2 (ubiquitin-fold modifier): involved in, IEA
